# NR1I3 (nuclear receptor subfamily 1 group I member 3)

Organism: Homo sapiens
Source: ChEA3 tissue library, pancreas
Content: genes co-expressed with the factor in samples of this tissue

Co-expressed genes (300):
AL354828.1, NOTO, RP11-290O12.1, RP11-390M11.1, RP11-465N4.2, RPL3P13, XXBAC-BCX105G6.12, RP11-310N16.1, RNASEK-C17orf49, USP9YP3, PRR13P5, RPL21P132, SLIRP-OT1, KB-1582A10.1, FTLP10, FIMP1, RP11-87C12.2, AC019109.1, RPL12P26, C16orf95, RPL21P50, HSPE1P10, RP11-570G20.1, B3GNT4, TSGA13,
RPL5P8, RP11-165H4.2, AC005176.2, CHRNE, RP11-360O19.5, POTEM, SLC19A4P, RP11-435I10.4, NDUFS5P2, RP11-691N7.6, SMIM1, RP11-339B9.1, PNLIPP1, DYNLRB2, BGLAP, CA6, RPL17P49, RPL13AP, CHURC1-FNTB, RP11-254G11.1, AC129778.2, TOMM20L, HYPK, CCDC28B, KRTAP9-6,
SNX22, CTD-2182N23.1, RIIAD1, CATSPERH, RP11-368N21.1, RP11-124D2.7, RP11-624L12.1, AC105339.1, RP11-401E9.3, DOCK8-AS1, C10orf143, RPL13P6, RP11-5O23.1, MESP1, FAM227B, VDAC1P4, RP11-7F17.1, RPL32P29, OR7E43P, ATP1B4, AL928654.7, BNIP3P37, CFAP68, OTUD6A, GAPDHP72,
RP5-1068B5.1, RP11-983G14.3, DNAJC17, CRIPTO3, RP11-466F5.6, RPLP1P13, RBMY2FP, AC136612.1, RP11-1099M24.7, RP11-468E2.2, RP11-359H3.1, COA8, AC074019.2, RP5-1118D24.2, SLC5A2, RP11-1348G14.1, TREH, RPL29P28, RPL21P23, RPL34P1, RPL36A-HNRNPH2, BMS1P15, RP5-837I24.5, UQCC6, AP000797.2,
RPL13P, OR7E47P, CTD-2574D22.6, RP11-234N17.1, CTD-2014N11.1, GPR12, LRRN4CL, RP11-439A17.5, RPL12P27, RP11-151H2.3, WASHC2EP, PCDH11Y, NDUFC2-KCTD14, AC007906.1, RPL12P8, RPL12P33, MTND2P12, RP11-793K1.1, AL360294.1, AC013267.1, VWC2, BOLA2, RP11-231P20.2, MRLN, RBMX2P3,
CIBAR1P2, SCGB1D2, RPSAP27, RP11-366I13.3, CTD-2014B16.2, AQP11, TAT, CDIPTOSP, AC007389.2, P2RX5-TAX1BP3, HSPE1P1, RPS12P2, TVP23BP1, RP11-820K3.2, ELOCP31, USP29, RPL17P40, RPL23AP16, TMEM223, AC012454.4, RP11-277B15.1, RP11-1042B17.2, RP11-730A19.7, RP11-333A23.2, MTCO1P25,
RP11-429A20.2, PIGBOS1, RP5-1136G2.1, COMMD6, RP1-228H13.2, OR51N1P, RPS15AP40, FSD2, RP11-389O22.5, COX4I1P1, CTD-2287O16.1, RP4-612C19.1, C1orf53, SYCE1L, RPL13AP3, RPL12P32, RPL17P45, USP9YP4, KLF2P4, RPL23AP8, RP11-591L14.1, FAUP1, SVBP, RP4-575N6.2, UNGP1,
RP11-2G17.1, DAND5, RP11-203F10.6, RP4-612B18.1, BMS1P9, ST20, RPL11P5, RP11-227H15.7, FAM167B, IHO1, CTD-2086L14.1, RP11-567M21.3, RP11-67P15.1, RPL18AP8, LRTOMT, RP1-140K8.2, NACAP7, OLAH, RPS15AP17, RPL23AP17, PIERCE2, RP11-791G16.2, BORCS5, CKLF-CMTM1, RP11-108B14.4,
RP11-119H12.1, YPEL5P2, RP11-306I1.1, AC068044.1, RPL17P43, RP11-77H9.1, EIF4A1P3, FAM161B, RP11-506B6.7, RPL27AP, IFI27L1, VENTXP4, NRL, CH17-60O17.11, IGHVII-44-2D, AC104634.3, GRPEL2P2, RP11-140L24.3, RP11-81A22.5, SLC25A21, RP11-244J10.1, RPL7P54, CATSPER2P1, EIF3EP2, CTD-2515H24.1,
RP11-195C7.2, WFDC8, RPL5P15, C1orf141, PSTK, MAGEB10, RP11-23E10.4, AP002381.2, UQCC3, RPL21P112, RPL13P2, MED28P8, SAA3P, RP11-804M7.1, FLG2, MGST3, CMB9-22P13.1, NUDT7, RP5-1106E3.1, AC025750.5, TMEM79, RPL34P23, C2orf80, RP11-115M14.1, EXD1,
MGMT, RPS26P56, OLA1P2, RPS15AP24, BLOC1S1, NOC2LP1, HSPB2-C11orf52, RP11-448G4.2, AP000797.1, RP1-196A12.1, RPS23P6, COX8C, DRC12, RP1-303A1.1, RPL21P116, GJA9, RP11-597K23.1, RFESDP1, ETFBKMT, ABCA17P, MS4A13, RP1-144C9.2, RP11-58A11.2, AC017079.4, RP11-214K3.25,
RP11-97O12.3, MAP1LC3C, RPS2P52, H3-5, SENP8, RPL12P6, OR7E111P, RPS24P16, RPEL1, RP11-718B12.5, PDCD6IPP2, GGACT, RP11-270L13.1, RP4-612B15.2, RP11-366M4.17, RP11-692M12.5, FHP1, SUGT1P3, CTD-2410N18.1, H2AJ, C15orf61, RP11-69M1.4, RPS7P2, RPL13, RP11-113K21.1
